Organism: Homo sapiens
Source: miEAA, GO Annotations indirect mature

microRNAs (148):
hsa-let-7b-5p hsa-let-7e-5p hsa-miR-101-3p hsa-miR-1228-3p hsa-miR-124-3p hsa-miR-1245b-3p hsa-miR-125b-2-3p hsa-miR-1269a hsa-miR-1269b hsa-miR-1277-5p hsa-miR-1288-3p hsa-miR-1293 hsa-miR-1296-3p hsa-miR-130a-3p hsa-miR-130b-3p hsa-miR-132-3p hsa-miR-136-5p hsa-miR-142-5p hsa-miR-148a-3p hsa-miR-148b-3p hsa-miR-152-3p hsa-miR-16-5p hsa-miR-181a-5p hsa-miR-181b-5p hsa-miR-181c-5p
hsa-miR-181d-5p hsa-miR-1825 hsa-miR-185-5p hsa-miR-18a-3p hsa-miR-193b-3p hsa-miR-194-3p hsa-miR-196b-5p hsa-miR-199a-5p hsa-miR-199b-5p hsa-miR-19a-3p hsa-miR-19b-3p hsa-miR-205-5p hsa-miR-2113 hsa-miR-212-3p hsa-miR-215-3p hsa-miR-218-5p hsa-miR-2355-3p hsa-miR-23a-3p hsa-miR-23b-3p hsa-miR-26a-5p hsa-miR-26b-5p hsa-miR-301a-3p hsa-miR-301b-3p hsa-miR-3074-5p hsa-miR-30a-5p
hsa-miR-31-3p hsa-miR-3145-3p hsa-miR-3148 hsa-miR-3161 hsa-miR-320a-3p hsa-miR-320b hsa-miR-320c hsa-miR-320d hsa-miR-329-5p hsa-miR-335-3p hsa-miR-335-5p hsa-miR-340-5p hsa-miR-363-5p hsa-miR-3666 hsa-miR-3671 hsa-miR-3679-3p hsa-miR-3688-3p hsa-miR-369-3p hsa-miR-374a-5p hsa-miR-374b-5p hsa-miR-3912-5p hsa-miR-4295 hsa-miR-4306 hsa-miR-4317 hsa-miR-4429
hsa-miR-4446-5p hsa-miR-4450 hsa-miR-4457 hsa-miR-4474-3p hsa-miR-4483 hsa-miR-4515 hsa-miR-4517 hsa-miR-454-3p hsa-miR-455-3p hsa-miR-4639-5p hsa-miR-4642 hsa-miR-4644 hsa-miR-4646-3p hsa-miR-4652-3p hsa-miR-4682 hsa-miR-4699-3p hsa-miR-4704-5p hsa-miR-4711-5p hsa-miR-4716-5p hsa-miR-4726-3p hsa-miR-4731-3p hsa-miR-4740-5p hsa-miR-4743-3p hsa-miR-4757-5p hsa-miR-4789-5p
hsa-miR-4801 hsa-miR-484 hsa-miR-491-5p hsa-miR-506-5p hsa-miR-513b-5p hsa-miR-5192 hsa-miR-548ag hsa-miR-548ai hsa-miR-548at-5p hsa-miR-548ba hsa-miR-548m hsa-miR-5583-3p hsa-miR-5590-3p hsa-miR-5692b hsa-miR-5692c hsa-miR-570-3p hsa-miR-570-5p hsa-miR-578 hsa-miR-599 hsa-miR-607 hsa-miR-6072 hsa-miR-6074 hsa-miR-6124 hsa-miR-670-3p hsa-miR-6744-3p
hsa-miR-6745 hsa-miR-6748-5p hsa-miR-6756-5p hsa-miR-6766-5p hsa-miR-6773-3p hsa-miR-6804-5p hsa-miR-6832-3p hsa-miR-6847-3p hsa-miR-6857-3p hsa-miR-6857-5p hsa-miR-6868-3p hsa-miR-6878-3p hsa-miR-6880-5p hsa-miR-6888-3p hsa-miR-6891-3p hsa-miR-7702 hsa-miR-8064 hsa-miR-8076 hsa-miR-8081 hsa-miR-877-3p hsa-miR-889-3p hsa-miR-892c-5p hsa-miR-9-3p

microRNA set: proline:sodium symporter activity (GO:0005298)
